microRNA set: FHL5
Species: Homo sapiens
Database: miEAA, miRTarBase mature

microRNAs (1):
- hsa-miR-26b-5p
